# amyloid-beta metabolic process

Organism: Homo sapiens
Source: miEAA, miRPathDB GO Biological process mature

microRNAs (5):
- hsa-miR-135a-5p
- hsa-miR-144-5p
- hsa-miR-148a-3p
- hsa-miR-199a-3p
- hsa-miR-490-5p
